NPAS4 (neuronal PAS domain protein 4)
Homo sapiens, ChEA3 tissue library, all tissues

Content: genes co-expressed with the factor in samples of this tissue

Co-expressed genes (300):
MIA2, CACNG3, RP11-5P18.10, HYDIN2, SPIC, CRY1, CPE, EGR4, UCN3, TSPAN7, PPY2P, CHGB, CXXC4, CTC-512J12.6, CTD-2126E3.5, GAD2, LRRC53, SCG3, WNT4, SCG5, SERPINI1, TSPYL4, CYP4V2, BEX2, SSR4,
PPY, SERTM1, INPP5F, RGPD6, PPP2R2B, SCGB2A1, TTC8, TTR, SLC18A2, RP1-177A13.1, KRT18P48, ST8SIA3, NFE2L3P1, SYT7, NNAT, PCLO, COQ6, TERF2IP, IDS, RP11-403B2.10, ELAPOR1, PER2, RPL12P20, SLC7A8, ANKRD42,
NXPH2, RIC3, SCG2, RAB6C, TTC23, FGF12, PTPRN, NOSTRIN, EGR1, PCDH17, RGPD5, NKX2-2, ARNT2, BEX1, CA5B, ZNHIT6, RP11-106D4.3, GCG, GALNTL6, RP11-278J20.2, NEURL1, HDAC1P2, SMIM14, PARM1, KCNB2,
SLC6A17, ZDHHC2, GRIA2, TM4SF4, PTPRN2, GNAL, ABCC8, QPCT, CALR4P, GK5, TMEM130, UNC13A, SYT13, RAB3C, SLC6A4, NMNAT2, KSR2, RP4-607J2.1, CADPS, FBXO33, RPL23AP63, SEC24D, CTD-2298J14.1, MINDY4, IQCN,
SUSD4, AMPH, NUDT11, RASGRF1, NRSN2, RTN4, PCSK2, SERINC1, RIMBP2, TMEM200A, SLC35G2, PAPSS2, ENTPD3, CELF4, CNTN1, TMEM59, BLCAP, YWHAH, WSCD2, AC011742.3, CHST14, CHRM3, BEX4, F10, HS6ST3,
RP11-45M22.4, GPRASP1, GRIA3, A4GNT, SARAF, CFC1B, NFASC, TMEM14A, RNF180, ARX, SCN3B, NPTXR, SLC36A4, GABRB3, PAK3, MED20, MTSS1, RP11-529H22.1, ANKLE1, RAB3B, UBE2E2, KLF2P2, TUBB2A, RP4-669P10.19, RP11-262H14.11,
TCEAL5, SLC29A4, SNAP91, CAMK2N1, TCEAL2, ABAT, GAL3ST3, DCTN3, TMOD1, PCSK1, SGSM1, EPHA10, AKAP7, MTMR7, MAPK4, ARC, PCSK1N, FXYD2, UNC80, VAMP2, SYNE4, RPS2P44, ANO5, CACNA1D, RIMS2,
FEV, NSRP1P1, GFOD2, ATPAF2, SLC2A13, RTN1, WIPF3, NSG2, RP11-385J1.3, RGS4, ATP6V1D, RP11-204M4.2, RP11-722G7.1, SERPINA10, NECAP1, SLC8A2, ARFGEF3, HMGB1P41, MOB1B, PALM2AKAP2, LMBRD1, AC004985.12, PPP1R9A, TCP11X1, ICA1L,
CALM1, RP11-510I6.2, KCNH6, ENPP2, SP4, MORN4, ANKFY1, SAR1B, SELENOK, PNMA2, PHKG1, SLC7A14, DNAJC12, NCOA6, KRT18P23, PRXL2C, CCDC184, CBX6, KIAA0319, ENTPD2, LSAMP, CPLANE1, CLCN4, ZNF502, DEMA1,
TCP11X2, PEMT, CNOT4, GNAO1, FXYD6-FXYD2, ZNF878, TSPYL2, GNE, NCOR1, LGALSL, TMEM45B, FBXO38, ICA1, PRKAR1AP1, DAAM1, TMEM178B, ARG2, SNRPN, PLCXD2, PLCXD3, ATP6V0A1, KCNMA1, SYNGR4, PAPOLA, AHI1,
FABP5P3, TSC22D1, BEX5, GRM5, SEZ6L2, CFC1, ELL2P1, FGF20, ERLN, RP11-472I20.5, GDA, PNMA8B, BTBD3, RAB2A, MLLT11, CRYBA2, MATCAP2, STMN1, CALM2, DACH2, SSTR3, CREG2, PCDHGC5, UBE2D4, CDC42,
RP4-635E18.9, MYO3A, SYT4, RP11-346M5.1, RP11-396M11.1, RSPH14, NGRN, MAPK10, ABLIM2, STXBP1, ENAM, RP11-203I16.7, PNMA8A, CRIP2, NECAB2, FRRS1L, TUBAP1, CASR, FAM131C, PTGES3P3, ZNF483, GLRA1, ZNF204P, STMN4, ELL2
